# ZNF624 (zinc finger protein 624)

Organism: Homo sapiens
Source: ChEA3 tissue library, urinary
Content: genes co-expressed with the factor in samples of this tissue

Co-expressed genes (300):
PLA2G10, ARGFXP1, SAMD13, RP11-1021N1.1, KIAA0586, GOLGA2P9, HS3ST2, ATP7B, DNM1P47, FBXO9, CTD-2369P2.10, ATP5PD, VN1R33P, ZNF485, RAB37, PRMT7, CD6, OSBPL10, AP3B2, RP11-62L10.1, ASAH2B, ZMAT5, NRSN1, FBXO46, ZNF85,
C16orf54, GPR137C, PHLDB3, RARRES2P10, RAC1P6, MTCYBP1, RP11-419L9.1, RP11-955H22.4, CST13P, RP11-177B4.1, EIF1AD, DACT3, CTB-159G17.4, STMN1P2, KRT17P2, AC005086.3, RP11-161P17.2, AP000567.27, ITGA7, TRBV1, RP11-241F15.5, RP1-172I22.1, ODAD1, MICA, LELP1,
SLC30A4, NDRG3, IGHV3-30-2, EML2, ZNF736P3Y, NOBOX, RP11-19H6.1, AC007064.29, MRPL20, SMIM1, GRAMD4P1, RP11-1109M24.12, RGS9, OR8J1, KATNIP, ICA1L, KRTAP2-5P, CNN2P7, ACTR3BP1, IGKV2D-23, KRTAP4-5, RP11-434H6.2, NOX5, SPATA31E3P, H4C16,
EFCAB12, ZNF500, KAT8, BLTP3A, TARS2P1, AC004076.9, SLC1A6, MAS1LP2, NUGGC, RARRES2P9, OR5G5P, AC009947.2, SLC29A4P2, RARRES2P6, AC007322.3, KRTAP10-7, RP11-1166P10.6, RP11-135M8__A.1, FAM185A, RP11-321E2.12, TSPY13P, RP13-379L11.3, ZFPM2, AC010141.4, H4C5,
CTD-2230M5.3, MCF2L2, RP11-467I20.5, ANAPC2, TSPY11P, POU3F2, MICOS10-NBL1, RP11-24P24.1, GEMIN2, RP4-717M23.2, ABCD1P2, BMP8B, ABHD17AP7, RP11-163O19.1, ZSWIM1, DUX4L33, HSPB9, SERAC1, CBX1P5, MARK2P13, REXO1L2P, H4C8, TOR3A, OR6C4, IFT43,
AC004987.10, CCER1, LL22NC03-22A12.9, INMT, SAPCD2P2, GUSBP9, ARGFX, UAP1L1, ARHGAP10, MARCKSL1P2, ARHGAP23P1, NMNAT1, CDYL, RP11-147B8.4, RP1-85D24.2, RP11-432M8.20, GSX1, RP11-109F19.1, CACNA1G, COX5BP8, H4C2, PLEKHG6, STMP1, EEF1AKMT1, CCDC60,
DUX4L4, SPCS1, FXNP1, IGHVII-31-1, RABEPKP1, SLC25A1P4, DAZ3, CU104787.1, RP11-22N12.2, TAS2R16, RP11-392L5.2, VN1R70P, UBXN7, OR10N1P, POLR3KP2, ZNF623, COL8A2, ZNF781, RPL36P1, OR5AP2, RP11-321E2.2, DUX4L35, EVX2, FOXF2, FAM185BP,
RP5-1116H23.1, RP11-347C12.3, RNF17, HMGA1P7, OR4A19P, OR6N1, OR6C6, RP11-313P13.4, IRX1P1, DISP2, PRIM2, RP11-228G3.1, OR10K1, SLC28A2, RP11-435I3.1, IL27RA, PPP1R26P5, CTD-2007F2.1, RP11-598G2.1, RP11-368M16.10, RELL1, PLCD4, H4C11, SFMBT2, KRTAP19-4,
RP11-126O22.2, CFD, CTC-360J11.7, RAB23, FCHO2, RP11-359P18.5, ZBTB37, TSPY25P, AARD, DUX4L26, OR4K16P, DUX4L16, RP11-548K12.5, PHLPP1, TMCC1, RP11-72M10.5, CAMK2G, PRKAG1, IGHVIII-26-1, RP11-498M14.2, RP11-583F24.3, FAM13B, DUX4L45, ZNF609, CTD-2144E22.11,
TRIM60P16, IGHV3-50, ABHD17AP9, RP11-1415C14.4, RP11-443C10.3, COX6B1P7, DCDC2B, TRAJ60, KCNN2, CCDC134, SLC38A9, ZNF75A, SFTPC, JPH2, RP11-580J4.1, RP11-417P24.1, MXRA5Y, OR6C2, CIRBP, RP5-1121H13.1, OPN1LW, EXOC6B, YRDCP3, GRAMD4P2, DUX4L18,
IGHVIII-67-3, CSTPP1, S1PR3, H2AC21, DRD5P2, RP11-432M8.5, H4C3, LINC02914, RP11-317O24.3, ADAMTS17, FAM166AP6, MAPK9, MARK4, QRICH1, SPATA31A1, AC068831.12, POPDC2, OR4A9P, AC013269.5, RP11-32B5.5, OR4Q2, HHIPL1, KRTCAP2, OR8U1, FBXW7,
OR4C50P, UIMC1, KCNA10, OR4C49P, CH507-154B10.3, RP11-497H16.7, OR5D18, PGM5, RP5-901A4.5, DUX4L19, LIN28AP2, PRAMEF22, H4C4, RP11-506B6.5, CTD-2522B17.8, NXPE2P1, TBC1D12, FOXB2, SAPCD2P1, H2BC8, ST8SIA1, OR6J1, FANCL, POTEB, YY1AP1
